Gene set: transitional
Species: Homo sapiens
Database: Harmonizome dataset GeneRIF Biological Term Annotations
Set type: biological term
Association: gene-biological term associations from literature-supported statements describing functions of genes
Measurement: association by literature curation

Genes (122):
CD99, PTEN, MIR101-1, NFKB1, HIF1A, PPARG, FGFR3, PCDH10, ERBB3, ERBB2, UTS2R, CCND1, BCL2L1, ABO, MTHFR, MKI67, ABCB1, NF2, PDCD4, BCL6, TRAF3IP2, HRAS, DACT2, FGF10, CD40LG,
PLAU, BDNF, BAX, MAGEA4, BCL2L14, HLA-G, BAD, VEGFA, KDR, PDGFRB, ANXA2, ANXA1, MIR21, IGF1R, CD44, ACTA2, ARHGDIB, KRT31, MMP7, LGALS3, DAB2IP, NCOR1, CDH1, MYC, TGFB1,
KRT20, EP300, CYP1A2, LRRK2, SLC7A5, TP63, ILK, NOTCH1, CTSB, PLAUR, CA9, TSC1, TMOD1, TP53, CLU, ITGAV, DNMT1, AMH, HLA-E, ADCYAP1, HOXB13, PRSS8, PPARA, WFDC2, NUMA1,
MME, FHIT, GSTP1, SEPTIN4, CDH13, SPARC, CAV1, SHH, SRC, UPK1A, MDM2, GSTA1, DICER1, FABP4, SPTBN2, ST6GAL1, IFNG, GSTM1, IGFBP3, TNFSF13B, CXCR4, CTSL, ESR1, BMF, ADIPOR1,
PTGS2, CADM4, ESR2, ITGB6, MIR34A, CD82, ABCB11, NAT2, GHRL, FLOT1, CD9, FASLG, TLR9, TMOD2, KRT18, PTGS1, KRT35, CD3E, TMOD3, CDKN2A, NTRK2, BCL2
